Organism: Homo sapiens
Source: GenCC gene-disease validity submissions

Genes (1):
- FLNC (filamin C): moderate (autosomal dominant, Ambry Genetics); strong (autosomal dominant, Labcorp Genetics (formerly Invitae)) PMID:25351925 PMID:28356264

Disease: hypertrophic cardiomyopathy 26
Identifier: MONDO:0014883
